microRNA: mmu-miR-19a-3p (part 1 of 3)
Species: Mus musculus
Database: DIANA-TarBase v9

Targets supported by HITS-CLIP (6897):
0610030E20Rik, 1110002E22Rik, 1110059G10Rik, 1600012H06Rik, 1700025G04Rik, 1700066M21Rik, 1700123O20Rik, 2010315B03Rik, 2310009B15Rik, 2310022B05Rik, 2310030G06Rik, 2310033P09Rik, 2310057M21Rik, 2310061I04Rik, 2410004B18Rik, 2510009E07Rik, 2510039O18Rik, 2610008E11Rik, 2610021A01Rik, 2700049A03Rik, 2900026A02Rik, 3425401B19Rik, 4833420G17Rik, 4833439L19Rik, 4930523C07Rik,
4930579G24Rik, 5031439G07Rik, 5730409E04Rik, 5730455P16Rik, 6030458C11Rik, 9330159F19Rik, 9530068E07Rik, A130010J15Rik, A1cf, A630089N07Rik, Aaas, Aacs, Aak1, Aamp, Aar2, Aars1, Aatf, AB124611, Abca1, Abca2, Abca3, Abca5, Abca6, Abca9, Abcb11,
Abcb1a, Abcb7, Abcc1, Abcc2, Abcc3, Abcc4, Abcc5, Abcd3, Abce1, Abcf2, Abcf3, Abhd10, Abhd13, Abhd14b, Abhd17b, Abhd17c, Abhd18, Abhd2, Abhd3, Abhd4, Abhd6, Abi1, Abi2, Abl2, Ablim1,
Ablim3, Abr, Abraxas2, Abtb2, Abtb3, Acaa1a, Acaca, Acad11, Acadl, Acadm, Acads, Acadsb, Acadvl, Acap1, Acap2, Acap3, Acat1, Acat2, Acbd3, Acbd5, Acbd6, Acer2, Acer3, Acin1, Ackr5,
Acly, Aco1, Aco2, Acod1, Acot8, Acox1, Acox2, Acox3, Acp5, Acp6, Acsl1, Acsl3, Acsl4, Acsl5, Acsm1, Acsm5, Acss2, Acss3, Actb, Actc1, Actl6a, Actn1, Actn3, Actr10, Actr1a,
Actr1b, Actr2, Actr3, Actr6, Actr8, Acvr1, Acvr1b, Acvr2a, Acy3, Acyp2, Adam10, Adam11, Adam17, Adam19, Adam1a, Adam23, Adam8, Adam9, Adamts1, Adamts16, Adamts2, Adamts5, Adamts7, Adamtsl3, Adar,
Adarb1, Adck1, Adck5, Adcy1, Adcy3, Adcy6, Adcy7, Add1, Add3, Adgra2, Adgrb3, Adgre1, Adgre5, Adgrg6, Adgrl1, Adgrl2, Adh1, Adh5, Adipor1, Adipor2, Adk, Adm, Adnp, Adnp2, Ado,
Adora2b, Adpgk, Adprh, Adprm, Adsl, Aebp2, Afap1, Afap1l1, Afdn, Aff1, Aff3, Aff4, Afg1l, Afg2a, Afg3l1, Afg3l2, Afm, Aftph, Agap1, Agap3, Agbl5, Agfg2, Aggf1, Agl, Ago1,
Ago2, Ago3, Agpat3, Agpat5, Agps, Agrn, Agtpbp1, Agtrap, Ahctf1, Ahcyl1, Ahcyl2, Ahdc1, Ahi1, Ahnak, Ahnak2, Ahr, Ahrr, Ahsa1, Ahsa2, Ahsg, AI597479, AI837181, AI987944, Aida, Aif1l,
Aifm1, Aimp2, Ajuba, AK157302, Ak3, Ak4, Akap1, Akap10, Akap11, Akap13, Akap6, Akap7, Akap8, Akap9, Akirin1, Akirin2, Akr1c12, Akr1c13, Akr1c14, Akr1c6, Akr1e1, Akt1, Akt2, Akt3, Alb,
Alcam, Aldh1a1, Aldh1a7, Aldh1b1, Aldh1l1, Aldh1l2, Aldh2, Aldh3a2, Aldh4a1, Aldh6a1, Aldh8a1, Aldh9a1, Aldoa, Aldoc, Alg10, Alg11, Alg14, Alg3, Alg6, Alg8, Alg9, Alkbh1, Alkbh5, Alkbh8, Alms1,
Alox5, Alpk3, Alyref, Ambra1, Amer1, Amfr, Amigo2, Ammecr1, Amn1, Amot, Amotl1, Amotl2, Ampd2, Ampd3, Amph, Amy1, Amz2, Anapc1, Anapc10, Anapc4, Anapc5, Angel2, Angpt1, Angptl2, Ank,
Ank2, Ank3, Ankfy1, Ankhd1, Ankib1, Ankle1, Ankle2, Ankmy2, Ankra2, Ankrd10, Ankrd11, Ankrd12, Ankrd13a, Ankrd13c, Ankrd17, Ankrd28, Ankrd33b, Ankrd44, Ankrd46, Ankrd49, Ankrd50, Ankrd52, Anks1, Anln, Ano10,
Ano6, Anp32a, Anp32b, Anp32e, Anpep, Antxr1, Antxr2, Anxa1, Anxa2, Anxa3, Anxa5, Anxa6, Anxa7, Anxa8, Aopep, Aox3, Ap1ar, Ap1b1, Ap1g1, Ap1g2, Ap1s2, Ap2a1, Ap2a2, Ap2b1, Ap3d1,
Ap3m1, Ap4b1, Ap4e1, Ap5m1, Apaf1, Apba1, Apbb1ip, Apbb2, Apc, Apeh, Apex1, Apex2, Apip, Aplf, Aplp2, Apob, Apobec3, Apof, Apoh, Apon, Apool, App, Appbp2, Appl1, Appl2,
Aprt, Aqp4, Aqp9, Aqr, Ar, Araf, Arap1, Arap2, Arb2a, Arcn1, Arel1, Arf1, Arf2, Arf3, Arf4, Arf5, Arf6, Arfgap3, Arfgef1, Arfgef2, Arfgef3, Arfip2, Arfrp1, Arhgap1, Arhgap12,
Arhgap15, Arhgap19, Arhgap20, Arhgap21, Arhgap23, Arhgap26, Arhgap28, Arhgap30, Arhgap32, Arhgap35, Arhgap4, Arhgap42, Arhgap45, Arhgap5, Arhgdia, Arhgef10, Arhgef11, Arhgef12, Arhgef18, Arhgef2, Arhgef3, Arhgef5, Arhgef6, Arhgef7, Arhgef9,
Arid1a, Arid1b, Arid2, Arid3b, Arid4a, Arid4b, Arid5a, Arid5b, Arih1, Arih2, Ark2c, Ark2n, Arl1, Arl13b, Arl14ep, Arl15, Arl2bp, Arl4c, Arl5a, Arl5b, Arl6, Arl6ip1, Arl6ip5, Arl8b, Armc1,
Armc5, Armc8, Armcx1, Armcx2, Armcx5, Arnt, Arpc1a, Arpc2, Arpc4, Arpc5l, Arpp19, Arpp21, Arrb1, Arrdc3, Arrdc4, Art2b, Arv1, Arvcf, As3mt, Asah1, Asah2, Asap1, Asap2, Asap3, Asb1,
Asb2, Asb3, Asb5, Asb7, Asb8, Ascc2, Ascc3, Asf1a, Asf1b, Ash1l, Asns, Aspa, Asph, Aspm, Asrgl1, Ass1, Aste1, Astn2, Asxl1, Asxl2, Atad1, Atad2, Atad2b, Atad5, Atat1,
Ate1, Atf2, Atf4, Atf6, Atf7, Atf7ip, Atg12, Atg16l1, Atg2a, Atg2b, Atg4d, Atg5, Atg7, Atg9a, Atic, Atl2, Atm, Atmin, Atn1, Atoh8, Atosa, Atosb, Atp10a, Atp11a, Atp11b,
Atp11c, Atp13a1, Atp13a3, Atp1a1, Atp1a2, Atp1b1, Atp1b2, Atp1b3, Atp2a2, Atp2a3, Atp2b1, Atp2b2, Atp2b4, Atp2c1, Atp5f1a, Atp5f1e, Atp5mc3, Atp5pb, Atp5po, Atp6ap1, Atp6ap2, Atp6v0a1, Atp6v0a2, Atp6v0b, Atp6v0d1,
Atp6v0e, Atp6v0e2, Atp6v1a, Atp6v1b2, Atp6v1c1, Atp6v1d, Atp6v1e1, Atp7a, Atp8a1, Atp8b4, Atp9b, Atpsckmt, Atr, Atraid, Atrn, Atrnl1, Atrx, Atxn1, Atxn1l, Atxn2, Atxn3, Atxn7, Atxn7l1, Atxn7l3b, AU022252,
AU040320, AU041133, Aunip, Aup1, Aurka, Aurkb, Auts2, Avl9, Avpi1, AW146154, Axin1, Axin2, Azi2, Azin1, B230219D22Rik, B2m, B3galnt1, B3galnt2, B3galt1, B3glct, B3gnt2, B4galt1, B4galt2, B4galt5, B4galt6,
B4galt7, B4gat1, Babam1, Babam2, Bace1, Bach1, Bach2, Bag2, Bahd1, Baiap2l1, Bak1, Bap1, Bard1, Basp1, Baz1a, Baz1b, Baz2a, Baz2b, Bbc3, Bbip1, Bbs10, Bbs12, Bbs2, Bbx, BC005537,
BC005561, BC005624, BC024063, BC034090, BC048507, Bcam, Bcar1, Bcar3, Bcas2, Bcat1, Bcl10, Bcl11b, Bcl2l11, Bcl2l13, Bcl2l2, Bcl3, Bcl6, Bcl7a, Bcl7b, Bcl9, Bcl9l, Bclaf1, Bclaf3, Bcor, Bcorl1,
Bcr, Bcs1l, Bdnf, Bdp1, Becn1, Bend3, Bend4, Best3, Bfar, Bgn, Bhlhe40, Bhlhe41, Bicc1, Bicd2, Bicra, Bicral, Birc2, Birc3, Birc5, Bivm, Blcap, Blm, Blmh, Bltp1, Bltp2,
Bltp3b, Blvra, Bmal1, Bmf, Bmi1, Bmp1, Bmp2k, Bmp4, Bmper, Bmpr1a, Bmpr1b, Bmpr2, Bms1, Bnc2, Bnip2, Bnip3, Bnip3l, Bod1l, Bphl, Bpnt1, Bpnt2, Bptf, Braf, Brap, Brcc3,
Brd1, Brd10, Brd2, Brd3, Brd3os, Brd4, Brd7, Brd8, Brd9, Brf1, Brf2, Bri3bp, Brinp3, Brip1, Brms1, Brms1l, Brpf3, Brwd1, Bsdc1, Bsg, Btaf1, Btbd10, Btbd7, Btbd8, Btg2,
Btla, Btrc, Bub1, Bub1b, Bub3, Bzw1, Bzw2, C1galt1, C1galt1c1, C1ql3, C1qtnf3, C1qtnf6, C1ra, C1s1, C2cd2, C2cd2l, C2cd5, C3, C4bp, C5ar1, C6, C87436, C8b, C8g, C9,
C9orf72, Ca12, Ca13, Ca3, Ca5b, Caap1, Cab39, Cabin1, Cacfd1, Cacna1c, Cacna1d, Cacna1e, Cacna1s, Cacna2d1, Cacnb1, Cacng3, Cacybp, Cad, Cadm1, Cadm2, Cadm3, Cadps, Calcoco1, Calcrl, Cald1,
Calhm2, Calhm6, Calm1, Calm2, Caln1, Calr, Calu, Camk1d, Camk2b, Camk2d, Camk2g, Camk2n1, Camk2n2, Camk4, Camkk2, Caml, Camsap2, Camta1, Camta2, Cand1, Canx, Cap1, Cap2, Capn1, Capn2,
Capn5, Capn6, Capn7, Capns1, Caprin1, Caprin2, Capza1, Capza2, Capzb, Carhsp1, Carm1, Carmil1, Carmil2, Cars1, Casc3, Casd1, Cask, Casp2, Casp3, Casp6, Casp8, Casp8ap2, Casp9, Casq1, Cast,
Castor2, Casz1, Cat, Cav1, Cav2, Cavin1, Cavin2, Cavin4, Cbfa2t2, Cbfa2t3, Cbfb, Cbl, Cblb, Cblc, Cbll1, Cbln1, Cbr4, Cbx2, Cbx4, Cbx5, Cbx7, Cc2d1a, Cc2d1b, Ccar1, Ccar2,
Ccdc117, Ccdc126, Ccdc127, Ccdc14, Ccdc142, Ccdc149, Ccdc171, Ccdc186, Ccdc25, Ccdc34, Ccdc43, Ccdc47, Ccdc50, Ccdc59, Ccdc6, Ccdc66, Ccdc71l, Ccdc8, Ccdc82, Ccdc88a, Ccdc88c, Ccdc90b, Ccdc93, Ccdc9b, Ccm2,
Ccn2, Ccn3, Ccn4, Ccna2, Ccnb1, Ccnb2, Ccnc, Ccnd2, Ccnd3, Ccndbp1, Ccne2, Ccnf, Ccng1, Ccng2, Ccnh, Ccni, Ccnj, Ccnjl, Ccnk, Ccnl1, Ccnt1, Ccnt2, Ccny, Ccp110, Ccr2,
Ccr5, Ccrl2, Ccsap, Ccser2, Cct2, Cct3, Cct4, Cct5, Cct7, Cct8, Ccz1, Cd151, Cd180, Cd1d1, Cd200, Cd226, Cd247, Cd24a, Cd274, Cd276, Cd28, Cd2ap, Cd2bp2, Cd36, Cd37,
Cd38, Cd4, Cd44, Cd47, Cd48, Cd52, Cd53, Cd55, Cd6, Cd63, Cd72, Cd80, Cd81, Cd82, Cd84, Cd9, Cd93, Cd99l2, Cda, Cdc123, Cdc14a, Cdc14b, Cdc16, Cdc20, Cdc23,
Cdc25b, Cdc25c, Cdc27, Cdc34, Cdc37l1, Cdc40, Cdc42, Cdc42bpa, Cdc42bpb, Cdc42se1, Cdc42se2, Cdc50a, Cdc6, Cdc73, Cdca2, Cdca8, Cdh11, Cdh15, Cdh2, Cdh23, Cdip1, Cdk1, Cdk12, Cdk13, Cdk14,
Cdk16, Cdk17, Cdk19, Cdk2, Cdk4, Cdk5r1, Cdk5rap1, Cdk5rap2, Cdk6, Cdk8, Cdkal1, Cdkl5, Cdkn1a, Cdkn2d, Cdo1, Cdon, Cdr2, Cds2, Cdsn, Cdt1, Cdyl, Cdyl2, Ceacam1, Cebpd, Cebpz,
Cecr2, Celf1, Celf2, Cemip, Cemip2, Cenpa, Cenpb, Cenpc1, Cenpe, Cenpf, Cenpi, Cenpp, Cenpq, Cenpw, Cenpx, Cep104, Cep120, Cep135, Cep15, Cep162, Cep170, Cep170b, Cep19, Cep192, Cep290,
Cep295, Cep350, Cep41, Cep43, Cep55, Cep57, Cep70, Cep76, Cep78, Cep85, Cep85l, Cep97, Cept1, Cerk, Cers2, Cers6, Cert1, Ces1d, Ces1e, Ces2a, Ces2c, Ces3a, Ces3b, Cetn2, Cetn3,
Cfap97, Cfh, Cfhr1, Cfi, Cfl2, Cflar, Cggbp1, Cgnl1, Cgrrf1, Chac1, Chac2, Champ1, Chchd1, Chchd3, Chd2, Chd3, Chd4, Chd7, Chd8, Chd9, Chdh, Cherp, Chfr, Chic1, Chic2,
Chka, Chm, Chml, Chmp1a, Chmp2b, Chmp3, Chmp4b, Chmp7, Chn2, Chordc1, Chp1, Chpt1, Chrac1, Chrna1, Chrna6, Chrnd, Chst1, Chst11, Chst14, Chst15, Chst2, Chsy1, Chtf18, Chtf8, Chuk,
Ciao2a, Ciapin1, Cibar1, Cic, Cilk1, Cip2a, Cirbp, Cisd2, Cited2, Ckap2, Ckap2l, Ckap4, Ckap5, Cklf, Ckm, Cks1b, Clasp1, Clasp2, Clcf1, Clcn3, Clcn4, Clcn5, Clcn6, Cldn1, Cldn12,
Cldnd1, Clec16a, Clec2d, Clec2i, Clec4a2, Clec4g, Clic1, Clic4, Clint1, Clip1, Clip4, Clk1, Clk2, Clk4, Clmn, Cln3, Cln6, Cln8, Clock, Clpb, Clptm1, Clpx, Clspn, Clstn1, Clu,
Cluh, Clybl, Cmah, Cmas, Cmip, Cmpk1, Cmpk2, Cmtm4, Cmtm6, Cmtm8, Cmtr1, Cmtr2, Cnbp, Cndp2, Cnep1r1, Cnih1, Cnih4, Cnksr2, Cnn2, Cnn3, Cnnm4, Cnot1, Cnot10, Cnot11, Cnot12,
Cnot2, Cnot4, Cnot6, Cnot6l, Cnot7, Cnot9, Cnpy3, Cnr1, Cnrip1, Cnst, Cntfr, Cntn1, Coa5, Coasy, Cobll1, Cog1, Cog2, Cog3, Cog4, Cog5, Cog6, Cog8, Coil, Col12a1, Col14a1,
Col18a1, Col1a1, Col1a2, Col4a1, Col4a2, Col5a1, Col6a1, Col6a3, Col8a1, Colec10, Colec12, Commd1, Commd2, Commd3, Commd8, Copa, Copb2, Copg1, Copg2, Cops2, Cops3, Cops4, Cops7a, Cops7b, Cops8,
Coq10b, Coq2, Coq8a, Coq9, Coro1b, Coro1c, Coro2a, Cox10, Cox11, Cox15, Cox16, Cox19, Cox5a, Cox6b1, Cox7a2l, Cox8a, Cp, Cpd, Cpeb1, Cpeb2, Cpeb3, Cpeb4, Cplane1, Cplx2, Cpn1,
Cpn2, Cpne1, Cpne3, Cpne8, Cpox, Cpped1, Cpq, Cps1, Cpsf2, Cpsf3, Cpsf6, Cpsf7, Cpt1a, Cpt2, Cramp1, Crat, Crbn, Creb1, Creb3l2, Creb3l3, Creb5, Crebbp, Crebrf, Creg1, Crem,
Crim1, Crip2, Cript, Crk, Crkl, Crlf3, Crls1, Crnkl1, Crot, Crp, Crtam, Crtc3, Cry1, Crybg1, Cs, Csad, Cse1l, Csf1, Csf1r, Csf2, Csf2rb, Csgalnact1, Csgalnact2, Csk, Csl,
Csmd2, Csnk1a1, Csnk1d, Csnk1e, Csnk1g1, Csnk1g3, Csnk2a1, Cspg4, Cspg5, Cspp1, Csrnp1, Csrp1, Cst3, Cstb, Cstf1, Cstf2, Cstf2t, Cstf3, Ctbp1, Ctbp2, Ctc1, Ctcf, Ctdnep1, Ctdp1, Ctdsp2,
Ctdspl, Ctdspl2, Cth, Ctif, Ctla4, Ctnna1, Ctnnal1, Ctnnb1, Ctnnbip1, Ctnnbl1, Ctnnd1, Ctnnd2, Ctps1, Ctps2, Ctr9, Ctsa, Ctsb, Ctsc, Ctsd, Ctsh, Ctsl, Ctss, Cttn, Cttnbp2nl, Ctxnd1,
Cul1, Cul2, Cul3, Cul4a, Cul4b, Cul5, Cul7, Cuta, Cux1, Cwc27, Cwf19l2, Cx3cl1, Cx3cr1, Cxadr, Cxcl12, Cxcl16, Cxcr4, Cxxc5, Cyb561a3, Cyb561d1, Cyb561d2, Cyb5a, Cyb5b, Cyb5r1, Cyb5r3,
Cyba, Cybc1, Cyfip1, Cyfip2, Cyld, Cyp1a2, Cyp1b1, Cyp20a1, Cyp26b1, Cyp27a1, Cyp2a5, Cyp2d10, Cyp2d26, Cyp2d9, Cyp2e1, Cyp2f2, Cyp4a14, Cyp4a31, Cyp51, Cyp7a1, Cyp7b1, Cyp8b1, Cyria, Cyrib, Cystm1,
Cyth1, Cyth2, Cyth3, Czib, D030056L22Rik, D16Ertd472e, D5Ertd579e, D8Ertd738e, Daam1, Dab1, Dab2, Dab2ip, Dad1, Dag1, Dagla, Dap3, Dapk3, Dars1, Daxx, Dazap2, Dbf4, Dbi, Dbn1, Dbr1, Dbt,
Dcaf1, Dcaf10, Dcaf11, Dcaf12, Dcaf17, Dcaf5, Dcaf6, Dcaf7, Dcaf8, Dcbld1, Dcbld2, Dck, Dclk1, Dclre1b, Dcn, Dcp1a, Dcp2, Dcph1, Dcps, Dctn1, Dctn3, Dctn4, Dctn6, Dcun1d1, Dcun1d3,
Dcun1d4, Dcun1d5, Ddah1, Ddb1, Ddc, Ddhd1, Ddhd2, Ddi2, Ddit3, Ddit4, Ddost, Ddr1, Ddr2, Ddx1, Ddx19b, Ddx20, Ddx21, Ddx23, Ddx24, Ddx31, Ddx39b, Ddx3x, Ddx3y, Ddx42, Ddx43,
Ddx46, Ddx52, Ddx54, Ddx55, Ddx6, Dedd, Degs1, Dek, Dele1, Dennd10, Dennd11, Dennd1a, Dennd1b, Dennd2b, Dennd2d, Dennd3, Dennd4a, Dennd4c, Dennd5a, Dennd5b, Dennd6a, Depp1, Deptor, Dera, Derl1,
Des, Desi1, Desi2, Dgat2, Dgcr2, Dgcr8, Dgka, Dgkd, Dgke, Dgkh, Dgkz, Dglucy, Dguok, Dhcr24, Dhdds, Dhps, Dhrs3, Dhrs7, Dhrs7b, Dhrs7l, Dhx15, Dhx16, Dhx29, Dhx32, Dhx35,
Dhx36, Dhx40, Dhx57, Dhx8, Dhx9, Diablo, Diaph1, Diaph2, Diaph3, Dicer1, Dido1, Dio1, Dio2, Dip2a, Dip2b, Dip2c, Dipk1a, Dipk2a, Dixdc1, Dlat, Dlc1, Dld, Dlg4, Dlg5, Dlgap4,
Dll1, Dlst, Dmd, Dmrt2, Dmtf1, Dmtn, Dmwd, Dmxl1, Dna2, Dnaaf10, Dnaaf2, Dnaaf5, Dnaaf9, Dnah7a, Dnaja1, Dnaja2, Dnaja3, Dnaja4, Dnajb1, Dnajb12, Dnajb14, Dnajb4, Dnajb5, Dnajb6, Dnajb9,
Dnajc1, Dnajc10, Dnajc11, Dnajc13, Dnajc14, Dnajc15, Dnajc16, Dnajc21, Dnajc24, Dnajc3, Dnajc5, Dnal1, Dnase1l3, Dnase2a, Dnm1l, Dnm2, Dnmbp, Dnmt1, Dnmt3a, Dnttip2, Dock1, Dock10, Dock11, Dock2, Dock3,
Dock4, Dock5, Dock7, Dock8, Dock9, Dok1, Donson, Dop1a, Dop1b, Dot1l, Dpf2, Dph2, Dph6, Dpm1, Dpm3, Dpp3, Dpp4, Dpp7, Dpp8, Dpp9, Dpy19l1, Dpy19l3, Dpy19l4, Dpyd, Dpys,
Dpysl2, Dram2, Drap1, Drg1, Drosha, Dsc2, Dse, Dsel, Dsg2, Dsn1, Dsp, Dst, Dtd1, Dtna, Dtnbp1, Dtwd1, Dtwd2, Dtx2, Dtx3l, Dusp1, Dusp11, Dusp16, Dusp22, Dusp3, Dusp4,
Dusp5, Dusp6, Dusp7, Dusp8, Dvl1, Dvl2, Dvl3, Dym, Dynap, Dync1h1, Dync1i2, Dync1li1, Dync1li2, Dync2h1, Dynll1, Dynll2, Dynlt3, Dyrk1a, Dyrk2, Dzip3, E130308A19Rik, E2f1, E2f2, E2f3, E2f4,
E2f6, E2f7, E2f8, Eaf1, Ebag9, Ebf3, Ebna1bp2, Ebp, Ecd, Ech1, Echs1, Ecpas, Ect2, Edc3, Edem1, Edem2, Edem3, Edil3, Edrf1, Eea1, Eed, Eef1a1, Eef1a2, Eef1akmt1, Eef1b2,
Eef2, Eef2k, Eefsec, Eeig1, Eepd1, Efcab14, Efemp2, Efhd2, Efl1, Efna1, Efna5, Efnb2, Efr3a, Eftud2, Egfr, Egln1, Egln3, Egr2, Egr3, Ehbp1, Ehbp1l1, Ehd1, Ehd2, Ehd3, Ehd4,
Ehhadh, Ehmt2, Ei24, Eid1, Eid2, Eid3, Eif1a, Eif1ad, Eif1ax, Eif2a, Eif2ak3, Eif2b1, Eif2b5, Eif2s1, Eif2s2, Eif2s3y, Eif3a, Eif3b, Eif3d, Eif3i, Eif3j1, Eif3j2, Eif3l, Eif4a1, Eif4a3l2,
Eif4b, Eif4e, Eif4e2, Eif4e3, Eif4ebp2, Eif4g1, Eif4g2, Eif4g3, Eif4h, Eif5a, Eif5a2, Eif5b, Eif6, Elac1, Elac2, Elapor1, Elavl1, Elavl3, Elf1, Elf2, Elf4, Elfn2, Elk1, Elk3, Elk4,
Ell2, Elmo1, Elmo2, Elmod1, Elmod2, Elmod3, Eloa, Eloc, Elof1, Elovl1, Elovl2, Elovl4, Elovl5, Elovl6, Elp2, Elp3, Elp4, Elp5, Emb, Emc10, Emc2, Emc3, Emg1, Emilin2, Eml1,
Eml2, Eml3, Eml4, Eml5, Emp1, Emp3, Emsy, En2, Enah, Enc1, Endod1, Endog, Eng, Eno3, Enpp1, Enpp2, Enpp4, Enpp5, Ensa, Enthd1, Entpd5, Entpd7, Entrep3, Eny2, Eola1,
Eomes, Ep300, Ep400, Epas1, Epb41, Epb41l1, Epb41l2, Epb41l3, Epb41l4b, Epb41l5, Epc1, Epc2, Epcam, Epcip, Epg5, Epha2, Epha4, Epha6, Ephb1, Ephb3, Ephb4, Ephb6, Ephx1, Ephx2, Epm2aip1,
Eprs1, Eps15, Eps15l1, Eps8l2, Erap1, Erbin, Erc1, Ercc3, Ercc4, Ercc6, Ercc6l2, Ereg, Erf, Erfe, Ergic1, Ergic2, Eri1, Erich1, Erlin1, Erlin2, Ern1, Ero1a, Ero1b, Erp44, Errfi1,
Esam, Esco1, Esco2, Esd, Esf1, Espn, Esr1, Esrra, Esyt1, Esyt2, Etaa1, Etf1, Etfdh, Etfrf1, Ethe1, Etnk1, Etnppl, Ets1, Ets2, Etv3, Etv6, Evi2, Evi2a, Evi5, Evl,
Ewsr1, Exd2, Exo1, Exo5, Exoc1, Exoc2, Exoc4, Exoc5, Exoc6, Exoc6b, Exoc8, Exosc10, Exosc3, Exosc8, Exosc9, Exph5, Ext1, Extl2, Extl3, Eya4, Ezh1, Ezh2, Ezr, F10, F12,
F13b, F2, F2r, F2rl1, F2rl2, F3, F5, F9, Faah, Fads1, Fads2, Fads3, Fads6, Faf2, Fahd1, Fam107b, Fam110b, Fam110c, Fam111a, Fam114a1, Fam114a2, Fam117a, Fam117b, Fam120c, Fam131a,
Fam131b, Fam133b, Fam135a, Fam13b, Fam162a, Fam168a, Fam168b, Fam169b, Fam171b, Fam174a, Fam185a, Fam193a, Fam199x, Fam20a, Fam20b, Fam20c, Fam219a, Fam219b, Fam241a, Fam32a, Fam3c, Fam43a, Fam53a, Fam53b, Fam76a,
Fam76b, Fam78a, Fam89b, Fam8a1, Fam91a1, Fam98a, Fam98b, Fancb, Fancd2, Fanci, Far1, Farp1, Farp2, Farsb, Fas, Fasl, Fasn, Fastk, Fastkd2, Fastkd5, Fat1, Fat3, Faxc, Fbln2, Fbln5,
Fbn1, Fbp1, Fbrs, Fbrsl1, Fbxl14, Fbxl16, Fbxl17, Fbxl19, Fbxl20, Fbxl3, Fbxl4, Fbxo10, Fbxo11, Fbxo21, Fbxo22, Fbxo25, Fbxo3, Fbxo30, Fbxo31, Fbxo32, Fbxo33, Fbxo34, Fbxo38, Fbxo45, Fbxo48,
Fbxo5, Fbxo7, Fbxo8, Fbxo9, Fbxw11, Fbxw2, Fbxw7, Fbxw8, Fcho2, Fdft1, Fem1b, Fem1c, Fen1, Fermt2, Ferry3, Fez2, Fga, Fgb, Fgd3, Fgd4, Fgd5, Fgd6, Fgf11, Fgf2, Fgf7,
Fgfr1, Fgfr1op2, Fgfrl1, Fgg, Fggy, Fgl1, Fgl2, Fh1, Fhip1b, Fhip2a, Fhip2b, Fhl1, Fibp, Fignl1, Fignl2, Filip1, Filip1l, Fip1l1, Firrm, Fis1, Fjx1, Fkbp10, Fkbp15, Fkbp2, Fkbp5,
Fkbp7, Fli1, Flii, Flna, Flnb, Flnc, Flot2, Flrt2, Flt1, Flt4, Flvcr1, Fmn1, Fmnl1, Fmnl2, Fmnl3, Fmo1, Fmo3, Fmo5, Fmr1, Fn1, Fnbp1, Fnbp1l, Fnbp4, Fndc1, Fndc3a,
Fndc3b, Fnip1, Fnip2, Focad, Folr2, Fos, Fosb, Fosl1, Fosl2, Foxj2, Foxj3, Foxk1, Foxk2, Foxn2, Foxn3, Foxo3, Foxo4, Foxo6, Foxp1, Foxp2, Foxq1, Foxred2, Fpgt, Fra10ac1, Frk,
Frmd4a, Frmd4b, Frmd6, Frmd8, Frrs1, Frrs1l, Frs2, Fry, Fryl, Fscn1, Fsd1l, Fstl1, Fth1, Fto, Fubp1, Fubp3, Fuca2, Fundc2, Furin, Fus, Fut9, Fxr1, Fxyd5, Fyb1, Fyco1,
Fyn, Fyttd1, Fzd1, Fzd3, Fzd5, Fzd6, G0s2, G2e3, G3bp1, G3bp2, G6pc1, G6pdx, Gaa, Gab1, Gabarap, Gabbr1, Gabbr2, Gabpa, Gabpb1, Gabpb2, Gabra2, Gabrb3, Gad1, Gad2, Gadd45a,
Gadd45b, Gadd45g, Gak, Galc, Galnt12, Galnt2, Galnt3, Galnt6, Galnt7, Galt, Gan, Ganab, Gap43, Gapvd1, Garem1, Garre1, Gars1, Gas1, Gas2l1, Gas2l3, Gas7, Gata3, Gatad2a, Gatad2b, Gatc,
Gatd1, Gatm, Gbe1, Gbf1, Gbp2, Gbp4, Gbp5, Gbp7, Gc, Gca, Gcc2, Gcdh, Gck, Gckr, Gclc, Gclm, Gcnt1, Gcnt2, Gcnt4, Gda, Gde1, Gdi1, Gdpd1, Gdpgp1, Gem,
Get1, Get3, Gfi1, Gfm1, Gfod1, Gfpt1, Gfra1, Gga2, Gga3, Ggact, Ggnbp2, Ggps1, Ggta1, Ghitm, Ghr, Gid4, Gid8, Gigyf1, Gigyf2, Gimap1, Gimap3, Gimap4, Gimap6, Gimap7, Gimap8,
Gimap9, Gin1, Ginm1, Git1, Git2, Gja1, Gjb2, Gjc1, Glb1, Glb1l, Glcci1, Glce, Gldc, Gle1, Gli3, Glipr2, Gls, Glt8d1, Gltp, Glud1, Glyctk, Glyr1, Gm10521, Gm12185, Gm12258,
Gm20503, Gm20537, Gm20547, Gm20604, Gm28043, Gm28635, Gm2a, Gm32687, Gm35315, Gm37240, Gm4353, Gm45871, Gm49368, Gm49804, Gm527, Gm57857, Gm7694, Gm8369, Gmds, Gmeb1, Gmeb2, Gmfb, Gmppa, Gmpr2, Gmps,
Gna13, Gnai2, Gnai3, Gnaq, Gnas, Gnb1, Gnb2, Gnb4, Gne, Gng12, Gng2, Gnl1, Gnl3, Gnl3l, Gnmt, Gnpat, Gnpda1, Gnptab, Gns, Golga1, Golga3, Golga4, Golgb1, Golim4, Golm2,
Golph3, Golph3l, Golt1b, Gon4l, Gopc, Gorasp2, Gosr1, Got1, Got2, Gpalpp1, Gpam, Gpat3, Gpatch1, Gpatch2, Gpatch8, Gpbp1, Gpbp1l1, Gpc1, Gpcpd1, Gpd1, Gpd2, Gper1, Gphn, Gphr, Gpi1,
Gpihbp1, Gpld1, Gpm6a, Gpm6b, Gpn1, Gpr108, Gpr132, Gpr137b, Gpr137c, Gpr146, Gpr155, Gpr158, Gpr161, Gpr171, Gpr174, Gpr18, Gpr183, Gpr34, Gpr39, Gpr63, Gprc5b, Gprc5c, Gprin3, Gps1, Gpsm1,
Gpt, Gpt2, Gpx1, Gramd1a, Gramd1b, Gramd1c, Gramd2b, Gramd4, Grap2, Grb10, Grb14, Grem1, Grhpr, Gria4, Grin1, Grin2b, Grk3, Grk5, Grk6, Grn, Grpel1, Grpel2, Grtp1, Gsap, Gse1,
Gsk3a, Gsk3b, Gskip, Gspt1, Gsta3, Gstm1, Gstm7, Gstp3, Gstz1, Gtf2a1, Gtf2b, Gtf2f2, Gtf2h1, Gtf2h2, Gtf2h4, Gtf2i, Gtf2ird1, Gtf3c1, Gtf3c2, Gtf3c4, Gtpbp1, Gtpbp2, Gtpbp4, Gucd1, Gucy1a1,
Gulo, Gulp1, Gvin1, Gxylt1, Gxylt2, Gyg1, Gys1, Gys2, Gzf1, Gzmb, H13, H1f0, H1f2, H1f3, H2-M3, H2-Q4, H2-Q6, H2-Q7, H2-T22, H2ac15, H2aj, H2ax, H2bc3, H2bc4, H3c1,
H3c14, H3f3a, H3f3b, H4c11, H4c16, H6pd, Habp2, Hacd3, Hacd4, Hace1, Hacl1, Hadh, Hadha, Hadhb, Hagh, Hal, Hapstr1, Hars1, Hars2, Has2, Haspin, Hat1, Haus2, Haus6, Hbegf,
Hbp1, Hbs1l, Hc, Hcar2, Hccs, Hcfc1, Hcfc1r1, Hcfc2, Hcls1, Hdac4, Hdac6, Hdac9, Hdgfl2, Hdlbp, Heatr1, Heatr3, Heatr5a, Heatr5b, Hebp2, Heca, Hectd1, Hectd2, Hectd3, Hectd4, Hecw2,
Heg1, Helb, Hells, Helq, Helz, Helz2, Herc1, Herc2, Herc3, Herc4, Herc6, Herpud1, Herpud2, Hes1, Hexim1, Hgd, Hgf, Hgsnat, Hhex, Hibadh, Hibch, Hic1, Hic2, Hid1, Hif1a
